Organism: Homo sapiens
Source: DisGeNET, all sources
Class: Disease or Syndrome

Score 0.3 or more (3):
ACTG1, PAX7, ZNF462

Score 0.1 to 0.3 (557):
FOXL2, ECEL1, ACTB, TWIST1, FBLN5, COL3A1, CREBBP, DNA2, DNM2, TYMP, EDN1, FBN1, FOXC2, MT-TS1, MYH3, PAX6, POLG, PTPN11, RIT1, TCOF1, BRPF1, SCO2, TUBB3, SIX2, AFG3L2,
POLG2, ADNP, NIPBL, TWNK, TUBB6, STAC3, DOK7, AARS1, ACTA1, ADAR, AKT1, ALDOA, ALX3, BIN1, SLC25A4, APC, ARL3, ARVCF, ATP6V1A, ATRX, BCS1L, BDNF, BRCA1, BRAF, BRCA2,
C1QBP, CACNA1A, CACNA1B, CBL, CDC42, CFL2, CHAT, CHD4, CHN1, CHRNA1, CHRNB1, CHRND, CHRNE, CHRNG, CLTC, COL2A1, COL13A1, COMT, COX6B1, COX8A, COX10, COX15, CSNK2A1, CTBP1, DBH,
DCC, DDC, DGUOK, DHCR7, DLAT, DNM1, DPAGT1, DUSP6, DVL1, DVL3, ECHS1, EDNRB, EEF1A2, EMD, EP300, ERCC4, ERF, FANCA, FANCC, FANCD2, FANCE, BPTF, FANCB, FANCF, FANCG,
GPC4, FGD1, FGF8, FGF12, FGFR1, FGFR3, FGFR2, FHL1, FOXE3, FLI1, FLNA, FUS, FZD2, GABRB2, GABRG2, GCK, GFER, GFPT1, GLE1, GLI3, GNAI3, GP1BB, GRIA3, GRIN2D, GRM1,
HMGB3, HNRNPK, HOXB1, HPGD, HRAS, HSPG2, IDS, IGF1, INS, PDX1, IREB2, ITGA7, ANOS1, KCNA2, KCNB1, KCNJ11, KIF5A, KIF11, KRAS, KRT5, KRT14, LETM1, LIG4, LMNA, LMX1B,
LRP4, SMAD4, MAF, MARK3, MCM5, MECP2, MEN1, KITLG, MITF, ATXN3, KMT2A, MT-CO1, MT-CO2, MT-CO3, MTM1, MT-ND1, MT-ND2, MT-ND3, MT-ND4, MT-ND5, MT-ND6, MT-TF, MT-TH, MT-TL1, MT-TL2,
MT-TN, MT-TQ, MT-TS2, MT-TW, MUSK, MYF5, MYF6, MYH7, MYH8, MYL2, MYO9A, NDUFA1, NDUFA2, COXFA4, NDUFA6, NEB, NDUFA9, NDUFA10, NDUFB3, NDUFB9, NDUFB10, NDUFS1, NDUFS2, NDUFS3, NDUFV1,
NDUFS4, NDUFS6, NDUFS8, NDUFV2, NF1, NOTCH3, NPHP1, NRAS, NTRK2, ROR2, OPA1, PAX3, PDGFRB, PDHA1, PEPD, PEX1, PEX6, PEX7, PEX10, PEX12, PEX13, PEX14, PHYH, PIK3R2, PLCB4,
PLEC, PPP3CA, MAP2K1, MAP2K2, MASP1, PSMD12, PTEN, PTS, PEX19, PEX2, PEX5, RAD21, RAD51, RAD51C, RAF1, RAP1A, RAP1B, RAPSN, RASA2, RB1, DPF2, REV3L, RRAS, RREB1, RYR1,
SC5D, SCN3A, SCN4A, SCN8A, SCO1, SDHA, SDHD, SKI, SLC1A2, SLC3A1, SLC6A8, SLC6A9, SLC16A2, SLC18A2, SLC18A3, SLC25A1, SLCO2A1, SNAI2, SMARCA4, SMARCB1, SMARCC2, SMARCE1, SNAP25, SOS1, SOS2,
SOX4, SOX10, SOX11, SPR, STXBP1, ABCC8, SURF1, VAMP1, TACR3, TBX1, TFAP2A, TFAP2B, TGIF1, TH, TK2, TOP3A, TPM2, TPM3, TTN, HIRA, UBA1, UFD1, KDM6A, VCP, WFS1,
WHCR, NSD2, NELFA, WNT5A, WT1, XRCC2, YWHAG, KAT6A, KMT2D, ALX1, PABPN1, AP3B2, LZTR1, SMC1A, NAA10, ARID1A, COLQ, PEX3, CNTNAP1, CDK13, TP63, DCHS1, EED, PEX11B, SUCLA2,
HESX1, FGF17, SYNGAP1, SYNJ1, SQSTM1, SGPL1, AIP, SMC3, ARHGEF2, HACD1, LONP1, HS6ST1, PEX16, PIGL, PREPL, SEC24C, PUM1, SEMA3E, CEP104, KIAA0586, ZEB2, MAFB, MED12, SLC12A6, DNM1L,
HUWE1, SF3B4, KLHL41, MICU1, SEMA3A, YAP1, MAD2L2, SLC30A9, PIBF1, NOP56, RNASEH2A, COLEC10, STAMBP, FARS2, EBP, KDM5B, ZMYND11, SEPTIN9, CPLX1, TLK2, TREX1, MRAS, CNKSR2, FASTKD2, TRAK1,
RAB3GAP1, ZNF423, TAB2, PLXND1, ANKLE2, SYNE2, KATNIP, RPGRIP1L, SZT2, SYNE1, SPECC1L, TARDBP, KAT6B, FLRT3, NDUFAF3, SAMHD1, PARS2, NECAP1, NSMF, SETBP1, AUTS2, KIFBP, ZBTB20, PTPN22, FBXL3,
SLC17A5, CYFIP2, B9D1, COQ2, NDUFAF4, UBE2T, TBK1, GMPPB, LRP12, EFEMP2, RRM2B, SOST, YARS2, NDUFA13, ABHD5, NDUFAF1, IER3IP1, TACO1, TMEM216, TIMMDC1, ACTL6B, TMEM138, LIPT1, WWOX, MAP3K20,
FGFRL1, NDUFB11, IL17RD, AHI1, QRICH1, BCOR, NSUN2, MKS1, ADPRS, FANCL, ANO10, DARS2, RFWD3, SETD5, FANCI, ASXL2, FOXRED1, CHD7, PEX26, PACS1, IARS2, TENM3, WDR11, NGLY1, TMEM126B,
HDAC8, ZC4H2, NDUFA12, LMOD3, INPP5E, CCDC47, SALL4, SELENON, ARID1B, CC2D2A, ZSWIM6, FANCM, SLC5A7, PROK2, PIEZO2, CDH23, IFIH1, NXN, MTMR14, ARV1, TMEM237, CPLANE1, MRPS34, COLEC11, NDUFAF5,
TMEM43, SLC52A2, TMEM231, TCTN1, RNASEH2B, FAT4, PALB2, NARS2, CSPP1, TCTN2, UBA5, DHDDS, CEP290, ARMC9, NUBPL, SLC19A3, B9D2, SPRY4, MED25, ITCH, BRIP1, RNASEH2C, TRAF7, PHF6, TMEM107,
COA8, SLX4, COL25A1, KISS1R, MYPN, MYO18B, WDR73, COX14, SHANK3, ALG2, UBE3B, RSPRY1, TMEM67, MTRFR, NDUFAF2, MGME1, CEP41, FDX2, SLC52A3, GPRASP2, NUS1, COX20, MTFMT, EARS2, NDUFA11,
SYT2, TBC1D20, PROKR2, DIS3L2, NDUFAF6, A2ML1, B3GLCT, CEP120, SPRED1, LGI4, ARID2, ALG14, ARL13B, C9orf72, HYLS1, JMJD1C, AK9, RNASEH1, NALCN, KANSL1, SLC13A5, CCDC141, UNC80, HCN1, NDUFS7,
AGRN, FEZF1, MYMK, KBTBD13, CHCHD10, SDHAF1, PET100

Score below 0.1, mostly text-mined (47):
RBM19, MBD5, ELN, KIF21A, MSMB, OMG, PSPN, PSPH, REG1A, STXBP3, RIDA, BPIFA2, PHOX2A, BCL2, CALD1, COL1A1, DCN, ENO1, ESR2, ACSL3, HIF1A, LAMC1, LOX, MAOA, MEFV,
MMP9, NHS, NPY, PGR, PIK3CB, PLXNA2, PRL, PVR, SCD, SHBG, SIM2, SULT2A1, TGFB1, TNXB, WNT1, ARTN, EIF3K, ZFHX4, ZIC4, COPD, MALAT1, FIQTL1

Disease: Ptosis
UMLS: C0033377
